Organism: Homo sapiens
Source: ChEA3 tissue library, prostate
Content: genes co-expressed with the factor in samples of this tissue

Co-expressed genes (300):
RP11-566K19.12, RP11-536C10.3, RP11-574M7.1, OR7A17, SH2D4B, PCSK5, CCT6P4, AL354828.2, CALN1, CCDC90B, ROCK1P1, AC009299.4, OLAH, RP11-24M17.5, CT47A12, AC105342.1, SPATA31D3, CTD-3006G17.2, RASL10B, SLC9A4, LRRC55, SLC4A1APP2, MOSPD2, RP11-626K17.5, IGHVII-30-43,
RP1-76C18.1, ZNF724, GZMB, LRRC36, USP17L18, CCDC150, OR4G1P, NME7, RP11-348M3.2, NLRP14, ACBD7, BP-21201H5.1, ABCC13, USP17L20, RNASE9, FOXD4L5, TMEM182, IGHVII-20-3, MAB21L3, AC110926.4, SRD5A1, TNR, RP11-432M8.5, RP11-986E7.2, XKR9,
GOLGA8G, GOLGA8EP, SLC12A1, PSG11, FAM149B1P1, PGM5P2, CNTNAP5, GABRA2, RP11-313E19.1, AMER2, RP11-638L3.4, SDR16C6P, AL691477.1, SYN3, RP11-526A4.1, INGX, STK3, LDHAL6CP, LECT2, L2HGDH, ATP10B, KIR2DL4, PACRGL, GNRHR2, EFCAB8,
VWA3B, PPP1R26P5, HHLA2, RP11-153M7.3, POU2AF1, SPMIP7, AC010731.4, AC005086.2, GALNTL5, RP11-47I22.4, MYLK3, RP11-77H9.1, TOPAZ1, THUMPD1P1, UGGT2, MCF2L2, PRAMEF9, FBXO22, ARHGAP22, COL6A5, SPP2, MTFMT, DCDC1, FAM197Y3, CRYZL1,
EGFEM1P, CSMD3, RP11-402K9.1, HNRNPA1P40, FAM197Y2, KCNJ6, TRPM6, MRGPRX1, REXO1L1P, FCAR, EFCAB3, FERRY3, DDX3P3, AC131263.1, SHISA9, BEST3, USP17L6P, OR5K4, EYS, NPHS1, PARP15, RP11-749H20.3, RP13-157F18.2, ZNF225, ELOCP33,
DNM1P31, NUTF2P8, TMEM232, SPTLC3, MGAT4C, OR9H1, PIEZO1P2, TMEM202, USH2A, VN1R7P, ADGRE3, GLDCP1, ZC3H11D, SEC14L3, ABHD12B, C17orf75, GOLGA8J, RP5-1000K24.2, PIWIL3, GLIPR1L2, KIAA2012, VN2R1P, CFHR3, ZNF585B, ADAMTSL3,
KCNE4, OR4A14P, DNAH9, RP11-841C19.1, NLRP8, HSCB, TOGARAM2, LOXHD1, KLF8P1, BRI3BPP1, PPIAL4G, ZNF519, EPPIN, BMPR1A, FGD5P1, LCLAT1, C12orf42, IZUMO3, FIRRM, CCT6B, NAPG, CTB-134H23.3, DYNAP, RP11-428P16.3, ASAH2,
SNX19P1, CIBAR2, RFX4, CCDC148, FAM228B, RP11-497J7.2, RPS6KA5, OR5A1, BLOC1S6, PTH2R, SKIDA1, OR10T2, RP11-296E7.1, LINC03042, ASB3, GOLGA2P9, TMEM45A, CCDC127, FBXO15, ZNF829, DCC, ZNF850, KCNV1, RP11-173G21.1, KIAA1328,
NOS2P3, KLF17, CYSLTR1, ZNF268, NLRP12, AP002962.1, OR6W1P, HTN3, MYT1L, SPINK9, WFDC11, CSTPP1, RP11-313I2.13, SALL1P1, NECTIN4-AS1, TPH2, KLHL33, RP11-524O24.2, SLC14A2, ITPRID1, CCDC122, C4orf36, SCD5, TBC1D8B, ANKRD30B,
GABRG2, MMS22L, HCN1, CCDC144A, HTN1, CDH8, CCDC81, DNAJC24, IGSF1, ATP1B1P1, ZNF221, GAPDHP2, CD226, AL023806.1, UTS2B, OR4D10, ZSCAN30, CDY1, LRRC57, PCGF6, ADGRF2P, USP17L11, INTS4P1, KRTAP11-1, CNBD2,
MIPOL1, DLEU7, ABCB10P3, ORC4, DNTTIP2, RP11-814E24.1, KRT71, EIF4E, PCDHA4, GRIN2B, DNAJC5B, SFI1, CMSS1, RP11-240B13.2, IL40, AC008565.1, DCT, C12orf76, ACTR3BP2, TMEM106B, CTB-159G17.3, ZCCHC8, OR2H1, SCN10A, OR4L1,
ASB4, GPR32, SULT1B1, GSG1, STK33, CCDC169, SLC4A8, TBC1D28, CTD-2566J3.2, RP11-255E6.5, RDH16, CFAP97D1, MED14P1, FLJ42102, ZDHHC22, UGT2A1, MEIG1, AC073065.3, AACS, PUS7L, KYNU, GDPD4, RPS3AP53, MORC4, IMMP1LP1

Transcription factor: ZNF230 (zinc finger protein 230)
